# PMC4590705-13062 2015 86 MOESM1 ESM.xlsx-Gene A - ATM-Unnamed 4 ATM

Organism: Homo sapiens
Source: Enrichr library Rummagene kinases
Set type: gene sets mined from supplementary tables of open-access papers
Resource: https://rummagene.com/

Genes (15):
- EPHA5 (EPH receptor A5)
- EVX1 (even-skipped homeobox 1)
- EVX2 (even-skipped homeobox 2)
- F5 (coagulation factor V)
- GDF7 (growth differentiation factor 7)
- GRIN3A (glutamate ionotropic receptor NMDA type subunit 3A)
- MYOCD (myocardin)
- OR51T1 (olfactory receptor family 51 subfamily T member 1)
- PDLIM5 (PDZ and LIM domain 5)
- SALL3 (spalt like transcription factor 3)
- SH3RF1 (SH3 domain containing ring finger 1)
- SLC10A7 (solute carrier family 10 member 7)
- SLC45A3 (solute carrier family 45 member 3)
- SP8 (Sp8 transcription factor)
- STARD3NL (STARD3 N-terminal like)

Study: PMC4590705
